Organism: Homo sapiens
Source: miEAA, miRTarBase mature

microRNAs (1):
hsa-miR-335-5p

microRNA set: WDFY4
